Organism: Homo sapiens
Source: Harmonizome dataset COSMIC Cell Line Gene Mutation Profiles
Set type: cell line
Association: gene-cell line associations by mutation of gene in cell line
Measurement: gene mutation by data aggregation

Genes (1430):
VPS35, WTIP, AFG1L, MELTF, PCDHB10, AMDHD2, GRIA2, TRPM1, SCN7A, CMYA5, NLRP4, DCHS2, ASXL2, PCDHA3, ABCB1, TNFSF9, ADAMTS4, PABPC5, ASPN, GPR61, UBQLN3, SMC3, KLF12, IL36R, GLIS3,
ITGA11, PLEKHG3, SLC6A19, ATXN7L1, CNOT12, CRTC1, MPP2, ROBO3, DOCK7, PYGM, SCUBE1, TP53BP1, MARK4, HHIP, XYLB, BRD9, ZNF516, CEP250, H1-4, NRXN3, MEP1B, NWD1, GRK3, ABCC5, CTU2,
SMAD5, IRX5, COL9A2, ASB10, ARL4D, KCNH3, SPTB, PLOD2, C3, DNMT3B, MKRN3, WDFY4, SLC7A6, RLBP1, SLIT2, PLA2G3, MTCL1, CCDC150, MAN2B1, GREB1L, GLMN, MTM1, SLC4A3, PXK, DUOX2,
LAMA1, SLCO3A1, NSA2, CORO2B, FAM120C, RLN2, GPRIN1, CLRN3, PC, C1S, ADCY1, BCL11B, BCAS1, DIP2C, IGSF22, PRKCG, TTN, CYP2J2, FSHR, DHX34, FAM117B, TNK1, H3-5, OR5P2, GTSE1,
RHCG, RAPGEF2, FKBP15, TRIO, SEZ6, RABGEF1, CYP3A4, CEP152, SIM1, UGT3A2, PRPF8, MT1E, PNMA3, PEX10, PITX1, SGMS1, EPHA6, TNC, WSB1, PKP4, WDR3, BCL9L, CALHM3, ZNF570, SH2D2A,
MYO18B, EXOSC2, GOLM1, DNAH9, CHST5, POTEI, LRTM1, WRN, GABRB3, ITLN1, SOST, CRYGA, FHIP1B, TDRKH, ATCAY, EPDR1, SV2A, LRRN3, AFF1, ENG, RPL3, ARHGEF26, SOX8, KRT1, NIT2,
ATXN1, ARHGAP42, BDH1, CCDC15, TUBGCP5, LIN7C, PLOD1, PCDHGA11, SEMA3E, TMEM88, BPNT1, BAZ2A, OR2G6, BCL2L1, DNM2, TBX4, RAB39B, RELT, METAP1, KIAA1671, ALS2CL, PRPS1, SYCE1, STAT1, SIDT2,
IMP4, DHX38, FRY, PAPPA, SNX27, HTATSF1, SELENOM, MAGEE1, CUL9, SP2, MAP3K15, OR52N5, ZNF394, FSD1, PSG11, PCDHAC1, LRRC8D, VASN, GRM6, NPBWR1, LPIN2, LOX, PFKFB2, COL4A5, AGAP6,
ZEB1, CREB3, PUM2, LYST, IL17RC, HOXB3, KLHDC10, PLCG2, OSBPL8, SORCS1, ABCA6, ABLIM3, AHNAK2, YY1AP1, KIAA1210, KCNG2, DDX19B, RC3H2, DMTN, GRB10, AVPR1A, PRL, TRIM32, SBF2, UGGT2,
ADAMTSL1, MUC12, FAT2, ROR2, ADGRG4, NEBL, SYNGAP1, RRP9, DENND4B, MTHFS, ABCB11, NHERF4, CASS4, GPR137, WSB2, SMOC1, CRLF3, SMTN, SCNN1G, EFHD2, NAT10, LYVE1, AGBL5, SLC6A9, TRAF5,
CMA1, ADD3, TNRC6C, ATP6V1E2, PLXNA1, HLA-DOB, DLGAP4, FARP1, ABHD8, GPHRA, UGT2B4, ABHD1, ANO8, MFSD6L, SEMA4C, LRRCC1, TAS2R40, EFCAB10, HK3, TAT, TIMM10, RANBP17, DDX12P, USH2A, KCNE5,
GNL2, MYH14, TRPC3, ZNF236, CREBZF, LANCL2, FLYWCH1, ZNF850, ABHD2, PDE4C, LRP11, PWWP3B, RAP2A, OTUD6A, IL13RA1, FHDC1, PPFIBP1, ADAM12, MED12, F9, MCF2L, RYR1, FIBCD1, WWC2, CNTNAP4,
LHFPL5, MATN2, THRB, PRKCE, ZBTB7B, PCDHA12, CARS1, PREB, GALNT11, NUDT18, DTHD1, KNDC1, SQSTM1, ZNF808, MICU1, KLHL40, DYRK1B, CDK12, NRDC, DNAH8, EHBP1, OR6B2, MROH2A, SESTD1, TMEM219,
DNAJC28, RIPK2, TIE1, DSCR4, ZNF185, PCDH17, FREM2, BANP, DOCK10, TSPAN13, MAST4, SLC6A18, MXRA5, WHRN, ZFAT, STAT5B, CLMP, TNIK, OPTN, MS4A14, MCM3AP, KIF12, PSTPIP1, SIPA1L1, ZDHHC23,
MAST3, MUCL3, MUC3A, FBN1, XPOT, KIF7, F2R, MUC3B, SDK2, PTPN3, UNC5B, OR4K2, HSPA13, ANAPC7, SEMA4G, PCNT, ZNF358, OSGEPL1, ENTPD6, ITGAX, OR2M7, ZNF451, KRTAP19-1, WAC, DTD1,
PLAAT2, TMEM132D, GABRG2, CYP27A1, KCTD18, HYI, YAP1, PRR14L, KNTC1, SAMM50, PRSS33, DNAH10, ZNF202, NBPF10, HAS2, ROGDI, SEMA4A, CKAP5, A2M, ZNF282, TPST2, DOP1B, D2HGDH, ENPP3, PIWIL4,
HLA-DQB2, PBRM1, PLCH1, IMPACT, ERF, MAG, AK1, SCN9A, PREP, PCLO, WWC3, RABL3, MPZ, ZNF324B, MAP1S, MTMR3, FAM110B, MON1A, MIP, SORBS2, CNTNAP2, ARAP3, FOXD2, ALX4, TCHH,
PATJ, ZFP90, DNMT3L, PDIA2, VAV2, TJP3, MCM9, TGM1, NUDT8, ATXN7, HIF3A, UPRT, PLBD2, TRPM8, ESM1, AMZ1, RAX, MET, TAF1, NID2, ENO4, STS, GRIN1, ZBTB14, EP400P1,
TSHZ2, KRT36, MUC5AC, PARVB, H2BW2, ROBO1, CCNG2, GALNT17, ATP9B, PKHD1, DDX25, LRRC66, CYP2C9, TAF1D, GCC2, NFIC, LRRTM1, HNF1B, AXDND1, ZNF106, SALL3, ZNF223, CFAP263, PATE1, ZNF777,
ARHGEF2, ELF1, SLC37A2, ADAMTS15, F8, BTG3, CDC26, PRMT9, ANKRD30B, DOCK1, LYRM2, GPR155, ZNF155, MSH4, ZNF254, SYNE1, PNMA8B, NDC80, KALRN, TRAPPC12, ZDHHC5, SKIC2, CHSY3, CNNM1, ACSL5,
DCLK2, OR6C68, TGFBI, AAAS, EPPK1, GOLGA4, SYTL2, DPP3, PCDHB2, MAGEA6, ZNF263, LTBR, ZNF784, MEGF11, POR, EBF2, ZFP28, SLC1A2, MX2, PLXNB2, MYBBP1A, APOB, GCLC, CPNE1, OGDHL,
RIPOR2, LMTK2, ACTL7B, MBNL2, FBN3, SOD3, PSKH2, FAM131A, UNC13C, PEX16, GSX2, LILRA2, SLITRK5, PTCH1, DDIT4L, DIAPH3, STAB2, SUZ12, ZYX, TBX19, ACADS, EPAS1, TRPM3, SLC5A2, ZNF189,
RTP1, GINS1, CA11, PRAF2, ADAMTS7, TBKBP1, VPS8, PODXL2, SP8, MARK3, GMPR, RS1, KCNA5, POTEC, AHNAK, MCTP1, KCTD4, PPP3CB, CEP295, SLC4A1AP, CLIP3, PLEKHG2, PTK7, FMR1NB, VIL1,
POM121L12, MAN2B2, AHR, UBQLNL, EPHX4, MDN1, KCTD5, COL5A3, MTG2, ZNF225, GANAB, LOXL4, GPR152, ZFP62, DOCK4, MIGA2, ZNF517, RALGDS, IL32, RAD54L, MYO1C, DMXL1, KIF13B, PAX3, ELOA3P,
FGD4, STX1A, PTPRU, NSD2, NTRK2, LMX1A, MUC2, TATDN2, WDR72, PUS7L, SLCO4A1, ZSCAN1, TAF4, MYO1B, MMGT1, TTC27, SRRM2, RBM34, HAUS4, C5AR1, TLN2, INSM2, PLEKHA7, DCAF8, MYL5,
VPS26B, CSMD3, WNT8B, GPR179, SLC12A2, DSG3, COBL, PCDHGA10, USP35, FGR, KCNJ9, CELA2A, PIEZO1, PDZD8, KCNK1, LMOD2, DDHD1, ST18, PCNX2, PDE3A, MMAA, DAB1, SKI, TRMT2A, KMT2E,
FN1, TTLL6, HSPBAP1, FAM169A, SH3KBP1, CAT, ZNF599, THBS4, OR3A3, PCDH8, ACP5, PHLDB2, DCTN2, PAPSS1, TTC28, NFKBIB, SERPINE1, BRCA2, RNF213, BICD2, NEU4, HTT, LAPTM4B, TBX1, GIT1,
EMILIN1, ZNF746, SIN3B, PDLIM3, RETN, ANGPT4, SLC10A7, CDC42BPA, SYDE1, JARID2, MLIP, DPP6, SIGLEC5, EML6, ROPN1, OR9A4, HUNK, GFPT2, KIAA0586, SCN8A, TRPM6, C1QTNF6, EHBP1L1, NHSL1, ZNF697,
ADAMTS19, TOE1, SVIL, OR10H2, TMEM39B, CASP8AP2, EVX1, TRPS1, ARHGEF10, MIPEP, HOXD3, TMC2, INPP4A, CCDC33, TIGD6, INHBA, SMARCA1, ARHGAP6, HDAC2, NKAPL, ZNF177, CYP2B6, PCDHGB7, ESRRG, SMC4,
KIF27, MYOM1, CTSD, ZFHX4, CCDC8, MEGF8, DISP3, ESRP1, ACSS2, ZNF541, PLCD4, ZNF514, EPHA5, LOXL2, HOXD11, NDUFB2, ZNF79, ADD2, MATK, GSK3B, KDM1B, CIDEC, DLEC1, RPL22, IL12RB2,
GAD2, PYGL, NCK2, B3GNT6, MAOB, XPO1, ARMC5, NPR3, NKPD1, PWWP2B, PLEKHH3, DSE, ST7, CAMSAP2, NFX1, ABCA13, DBNDD2, MEGF9, SULT1A2, PLEC, TRAF2, ZSCAN5C, ZNF318, ZNF611, ACAT2,
UNC79, SMARCD3, CTSA, LATS1, TMEM168, SLC24A1, TRIM24, RNPEPL1, EIF3E, RNF130, ITIH6, TTC3, EIF5B, USP39, DUSP21, VGF, KSR2, N4BP2L2, BOD1L1, CDC42BPG, TLN1, NUBP1, RYR3, DNAI1, FOXA1,
SHANK2, MAPK10, KRR1, MUC17, MUC5B, ARHGEF15, ARID1A, CARMIL1, HUS1B, TTLL4, SV2C, PCDHAC2, WBP2NL, KLK2, RANBP3, MLLT1, ARMC9, LRBA, ATP11C, INPP5A, CPAP, DOCK3, MYRIP, GBX1, DLG5,
PTGFRN, INTS6L, ADAMTS20, ANKRD29, SPATA20, CKAP4, LYPD4, HIVEP1, SPOCK3, ADGRG6, FAM20B, RNF5, CA3, ALMS1, CMIP, SH3BP5L, SHC2, SLC35B2, EDEM2, PIBF1, FAM47A, TRIB3, LDB2, SNX25, BCAR3,
KIF16B, SREBF2, TFF2, IRX1, TDRD1, CHST1, SLC26A7, ADAMTS5, KLHL29, HGF, UBAC1, NELL2, FCRLB, GALNT1, KCNV2, MGAM, PAN3, CCDC138, HSPA12A, ZNF567, SENP2, CRKL, KIR2DL4, LYPD6B, LRRTM2,
CC2D1A, ZNF792, CCDC17, PAG1, MAST1, IGSF6, RNFT1, BRD7, MEAF6, TFPT, CLASP1, FAM13A, FBXL3, ATF6, STRIP2, SLC17A6, MAPT, CD3D, CRACD, TENM4, ARHGAP15, BCCIP, LAMB3, SIX4, MMACHC,
MKLN1, PARD6G, ERC1, ICAM5, AXIN2, NOTCH3, CTSV, PCNX4, BSCL2, TMEM44, TMLHE, ERBB3, GDF6, UNC80, TCF21, PEG3, SACK1H, KRT40, MRAP, GIPC1, PCDHA4, KRT20, CALR3, FAM91A1, ANKRD18B,
PLCH2, ACP1, COMP, RNFT2, DST, ZNF816, MYCBP2, MARCHF9, ZNF836, PTPRD, KLHDC7A, ADGRG7, TRIM2, PFKP, DUXA, SLFN11, SLITRK2, CXCL3, COL14A1, DUSP13B, CCDC159, XRCC5, SLC22A11, SCN3A, CILP2,
CPT1A, SRGAP2, TMEM132B, HRNR, LRPAP1, RAB32, TFE3, ADCY8, TIAL1, EZH1, KIF14, IREB2, DNAI3, SEC16A, HSPA9, ZNF347, KANK2, IGFALS, TMCC3, TNS1, GBX2, LCOR, FHAD1, PCBP4, GALNT16,
MPP7, SARDH, PALLD, EMD, MYH7B, SCN5A, ASPH, OAS3, SVEP1, NELL1, DAPK1, ADCY10, OTP, DTX2, HOXD8, HRH1, CDC42BPB, KRTAP1-3, LMNB1, NAALADL1, IRS1, NAALAD2, ADAMTSL4, TNRC18, ATP2B2,
HS3ST3A1, VPS13D, OR4P4, SYNE2, PXDN, CPSF1, STAT2, KMT2A, SLC7A11, SLC38A12, CDH3, AKAP8L, KIF24, FOXB1, TFR2, MMAB, DDX28, OR8K1, CCDC34, CLTC, LRRIQ1, PKD1, DDO, GPR37L1, SYT14,
EVI5L, CARMIL2, FAP, PCSK9, LAMB1, RC3H1, PCDHA13, ELL2, ZNF480, SLC5A4, TEP1, HAL, FGD2, SEMA6A, VAV1, MAGED2, PKN2, OR2T27, TDRD6, MAGEB6, CBLN4, OSR2, PHOX2B, CNR2, GRIN2A,
TEC, PLPBP, GRIN2B, LRRN4, MAP7, ZCCHC13, SHROOM2, BSN, LRFN1, ST3GAL2, OBSCN, PLA2G4C, DAGLA, HTR7, ADGRE3, DDX49, MYLK, GP5, SPRR2E, MYH6, DNAH3, ZMYM4, FHOD1, ZFHX2, B3GAT2,
SKOR2, MTA1, ZNF366, MYO16, BRD10, KCNH4, JAKMIP3, NEB, EXPH5, USP29, TLL2, PUDP, FIBP, SPEM1, CES5A, GPLD1, CDH23, SLC15A3, PAXIP1, CEP128, TIGD7, GABRA1, NRXN1, SSH2, NIBAN2,
HAPLN4, PPP3CC, PTH2R, NOD1, NCEH1, LGALS7, FNDC3A, OLFML1, CLEC3B, CCDC144CP, PLXNC1, CACNA1B, DLGAP3, FBN2, GUCA2B, NAV2, ESYT2, TSHZ1, ZIM2, UBE3C, CPED1, DNAH2, ABCA7, NOP53, HIVEP3,
GOLGA7B, TRRAP, ITPRIP, SEMA5A, CLDN1, DRD2, ANKRD36, ATP11A, CNOT10, VWF, GJB3, BNC1, ACTN2, YBX3, KCNJ2, POLR3C, OTOS, MOCOS, COL6A2, HS3ST4, RHOXF2B, DSCAML1, ERCC6, MAP9, STEAP4,
ANK2, CNN3, TRIP11, PRX, WDR36, CTNNAL1, SRRM1, ADAD2, KIAA1549, DCAF12L1, RPS6KB2, EXOC4, HYDIN, KNG1, HLA-B, ARHGEF11, AMOTL1, HOMER3, EEIG1, IFNK, ENPP2, CYP4F2, KLB, RELN, DAGLB,
RB1CC1, SHKBP1, ODAD4, ARHGEF17, VCF1, WDR88, SV2B, DGAT1, CACNA1I, ZHX2, DMRTB1, TRIML1, IARS1, LRGUK, CCDC74A, TTC7A, RAET1G, KRTAP10-2, PRKCZ, RELB, GLT8D1, LTBP1, PLCG1, WDR86, APP,
DNAI4, KIAA1958, OAS2, RSPO4, HELZ2, ANKRD18A, TMEM132A, KCNJ14, CXCR2, DHX29, KCNJ4, CHST6, AKIP1, RRN3, FCGRT, FLI1, LPP, IGF1, ABL2, NEK10, ADCY3, UNC13A, RILPL1, RBM47, GPR137C,
RNASEH2A, ADGRB3, SEMA6C, EHHADH, OR8K5, SERPING1, MUC16, DTX4, SOX17, BNC2, MGAT1, KLHL20, NT5DC3, REP15, AKIRIN2, IDUA, GJC2, CDYL2, COL9A1, TCEA3, PKHD1L1, OR4D9, POLR1E, BDP1, ARHGAP39,
CELSR1, ALDH1L1, POU5F1B, SLC25A48, RAPGEF6, UFL1, RIMBP2, HSPB1, NPAS4, MEI1, PMS2, RYR2, MYH10, NCR1, RRH, BRWD1, KDM2B, MARCKS, LOXHD1, RNF103, EFEMP2, ELMOD1, UTP20, PAM, PDZRN3,
SHISA6, GBP1, NPAS2, ARID2, PNPLA5, PCDHB15, CES1, MFRP, SEMG1, VAX1, XPO7, FAT1, CACNA1E, STARD4, ERICH6B, DLL1, SNAPC4, MUC4, PPP1R7, NYX, TACC2, DPP9, KCNQ2, ZNF672, GAK,
SNRK, FGF7, LRP2, CACNA1G, SCN10A, INO80, POM121, SMOC2, ZDBF2, ZNF618, GLRA1, SCGB1A1, PMS1, KIF9, PIK3CD, LILRA6, FOLR2, HGSNAT, XIAP, ASPM, ZNF551, PIGK, CGB1, CCT8, OSBPL10,
NLRP5, CUBN, PDE8A, XRN1, STAG1, KDM7A, ZBTB8A, GMIP, PPP6R2, QRFPR, LRRC17, CAMTA1, PDE4DIP, NUDT9, CSMD2, MCC, TRMT61A, ACO1, ESPL1, GTF2IRD1, GYG2, E4F1, ATP8A2, TMEM121, TRANK1,
GOLGB1, PCYOX1L, UXT, CDCA2, TMF1, KYAT3, PDCD6, CTNND2, INVS, DNAH6, SON, SLC4A4, ACACB, ADAMTS2, FPR3, OGN, PCDHA7, SMARCA4, FLNC, SLC3A1, RNF186, GRM4, RASAL2, COG4, PAPPA2,
FAT4, ROM1, KLC4, EEF1A2, PCDHA6, KDM8, RHCE, KCNA3, CNTNAP1, KRT16, KMT2C, IL16, GAS2L1, ALDH3B2, GPR158, EML5, AP3B1, SPG7, ASPRV1, EIF2B5, TAP2, CYP1A1, FUZ, HERC1, GNPTG,
ZNF780A, COL6A1, YTHDF2, TENM1, TMED7, PFKFB3, SCAI, KPNA3, FTO, TTLL9, SLIT1, FN3K, DNAH17, KCNK3, TET1, MAPK7, TAS1R3, B3GAT1, WWP1, INF2, MARK2, XIRP2, GAGE2B, AIPL1, EEF2,
MEX3D, GCM2, MGAT4A, GAL3ST2, GRM7

Gene set: RS4-11
Human B cell precursor leukemia cell line; established from the bone marrow of a 32-year-old woman with acute lymphoblastic leukemia (ALL L2) in first relapse. (BRENDA Tissue and Enzyme Source Ontology, BTO_0004505)
